negative regulation of insulin receptor signaling pathway
Danio rerio, Gene Ontology annotations

Any process that stops, prevents, or reduces the frequency, rate or extent of insulin receptor signaling.

Identifier: GO:0046627
Synonyms: down regulation of insulin receptor signaling pathway; down-regulation of insulin receptor signaling pathway; downregulation of insulin receptor signaling pathway; negative regulation of insulin receptor signalling pathway
Parent terms: is a negative regulation of signal transduction; is a regulation of insulin receptor signaling pathway; is a negative regulation of cellular response to insulin stimulus
Regulates: negatively regulates insulin receptor signaling pathway
Aspect: biological process
Evidence codes: IBA biological aspect of ancestor; IEA electronic annotation

Genes annotated directly (1):
- pid1 (phosphotyrosine interaction domain containing 1): involved in, IEA

Genes annotated directly: involved in, IBA (4):
- grb10b (growth factor receptor bound protein 10b)
- inpp5ka (inositol polyphosphate-5-phosphatase Ka)
- inpp5kb (inositol polyphosphate-5-phosphatase Kb)
- tns2b (tensin 2b)

Shown not to apply (1):
- grb7 (growth factor receptor bound protein 7): involved in, IBA
